Gene set: trim24
Organism: Homo sapiens
Source: Harmonizome dataset GeneRIF Biological Term Annotations
Set type: biological term
Association: gene-biological term associations from literature-supported statements describing functions of genes
Measurement: association by literature curation
tripartite motif containing 24. The protein encoded by this gene mediates transcriptional control by interaction with the activation function 2 (AF2) region of several nuclear receptors, including the estrogen, retinoic acid, and vitamin D3 receptors. The protein localizes to nuclear bodies and is thought to associate with chromatin and heterochromatin-associated factors. The protein is a member of the tripartite motif (TRIM) family. The TRIM motif includes three zinc-binding domains - a RING, a B-box type 1 and a B-box type 2 - and a coiled-coil region. Two alternatively spliced transcript variants encoding different isoforms have been described for this gene. [provided by RefSeq, Jul 2008] (NCBI Entrez Gene Database, 8805)

Genes (5):
ATM BRD7 KAT5 TP53 TRIM24
